Organism: Homo sapiens
Source: miEAA, HMDD precursor

microRNAs (6):
hsa-mir-17, hsa-mir-18a, hsa-mir-19a, hsa-mir-19b-1, hsa-mir-20a, hsa-mir-92a-1

microRNA set: Feingold Syndrome
